Organism: Saccharomyces cerevisiae S288C
Source: Saccharomyces Genome Database phenotype annotations (part 1 of 2)

Genes whose perturbation gives this phenotype (520):
- AAT2: null, systematic mutation set PMID:19054128
- ABF2: null, classical genetics PMID:19720830
- ABP140: overexpression, systematic mutation set, exacerbates toxicity PMID:27693355
- ACO1 (aconitate hydratase ACO1): null, systematic mutation set PMID:19054128; null, classical genetics, addition of 5 mM glutathione partially rescues the phenotype PMID:19720830
- ACT1: conditional, classical genetics, reduced temperature (20°C) PMID:7744777
- ADH4: overexpression, systematic mutation set, exacerbates toxicity PMID:27693355
- AFT1: null, homozygous diploid, systematic mutation set, strong growth defect PMID:16729036; null, systematic mutation set PMID:19638689; overexpression, systematic mutation set, exacerbates toxicity PMID:27693355
- AGE2: null, systematic mutation set PMID:19054128
- AIM17: null, systematic mutation set PMID:19054128
- AIM19: null, systematic mutation set PMID:19054128
- AIM20: null, systematic mutation set PMID:19054128
- AIM23 (Aim23p): null, systematic mutation set PMID:19054128
- AIM46 (Aim46p): overexpression, systematic mutation set, exacerbates toxicity PMID:27693355
- AIP1: null, systematic mutation set PMID:19054128
- AKR1: null, homozygous diploid, systematic mutation set, moderate growth defect PMID:16729036
- ALG9: null, classical genetics, sensitive at both low and high density; rescued by 5 mM CaCl2 PMID:15020461
- APL2 (Apl2p): null, systematic mutation set PMID:19054128
- APM2 (Apm2p): null, systematic mutation set PMID:19054128
- AQR1: null, systematic mutation set PMID:19054128
- AQY1: overexpression, systematic mutation set, exacerbates toxicity PMID:27693355
- ARK1: overexpression, systematic mutation set, exacerbates toxicity PMID:27693355
- ARL1: null, systematic mutation set PMID:19054128
- ARL3: null, systematic mutation set PMID:19054128
- ARN2: null, systematic mutation set PMID:19054128
- ARO1: null, systematic mutation set PMID:19054128
- ARO2: null, systematic mutation set PMID:19054128
- ARO7: null, systematic mutation set PMID:19054128
- ARP2: conditional, classical genetics, permissive temperature (25°C), osmosensitive at 25 and 37 deg C, but does grow at 30 and 34 deg C PMID:8698808
- ARP4: conditional, classical genetics, permissive temperature (28°C), increased sensitivity to osmotic stress PMID:36078161
- ARR1: null, classical genetics PMID:22844089
- ARR3: null, systematic mutation set PMID:19054128
- ASK10: null, systematic mutation set PMID:19054128
- ASM4: overexpression, systematic mutation set, exacerbates toxicity PMID:27693355
- ATG18: overexpression, systematic mutation set, exacerbates toxicity PMID:27693355
- ATG41: null, systematic mutation set PMID:19054128
- ATP2: null, systematic mutation set PMID:19638689
- ATP5: null, classical genetics PMID:19720830
- ATP7: null, classical genetics, addition of 5 mM glutathione partially rescues the phenotype PMID:19720830
- AXL1 (Axl1p): null, systematic mutation set PMID:19054128
- AYR1: null, systematic mutation set PMID:19638689
- BAR1: null, systematic mutation set PMID:19054128
- BCK2: overexpression, systematic mutation set, exacerbates toxicity PMID:27693355
- BDF1: null, homozygous diploid, systematic mutation set, strong growth defect PMID:16729036
- BDH2: null, systematic mutation set PMID:19054128
- BEM3: overexpression, systematic mutation set, exacerbates toxicity PMID:27693355
- BIM1: overexpression, systematic mutation set, exacerbates toxicity PMID:27693355
- BMH1: null, systematic mutation set PMID:19054128
- BUD16: null, homozygous diploid, systematic mutation set, moderate growth defect PMID:16729036
- BUD32: null, classical genetics PMID:16361226
- BUD6 (formin-mediated actin nucleation enhancer): null, systematic mutation set PMID:19054128
- BUD9: null, systematic mutation set PMID:19054128
- CAM1: null, systematic mutation set PMID:19054128
- CAP2: null, systematic mutation set PMID:19054128
- CCM1: null, systematic mutation set PMID:19054128
- CCT2: conditional, classical genetics, permissive temperature (30°C), supersensitive at all temperatures PMID:9409825
- CCT6 (chaperonin-containing T-complex subunit CCT6): conditional, classical genetics, reduced temperature (15°C), sensitive at 15 deg C, with minor sensitivity at 30 and 37 deg C PMID:9409825; reduction of function, classical genetics, reduced temperature (15°C), sensitive at reduced temperature PMID:9409825; reduction of function, classical genetics, reduced temperature (15°C), hypersensitive at reduced temperature, and sensitive at 30 deg c PMID:9409825; 5 more
- CDC24: overexpression, systematic mutation set, exacerbates toxicity PMID:27693355
- CDH1: null, classical genetics PMID:19713762
- CFF1: null, systematic mutation set PMID:19054128
- CHP1: null, systematic mutation set PMID:19054128
- CHS5 (Chs5p): null, homozygous diploid, systematic mutation set, moderate growth defect PMID:16729036; null, systematic mutation set PMID:19054128
- CHS7: null, systematic mutation set PMID:19054128
- CIP1: null, systematic mutation set PMID:19054128
- CIS1: null, systematic mutation set PMID:19054128
- CKB1: null, homozygous diploid, systematic mutation set, moderate growth defect PMID:16729036; null, systematic mutation set PMID:19054128
- CKB2: null, systematic mutation set PMID:19054128
- CLB2: overexpression, classical genetics PMID:19713762
- CLB4: null, systematic mutation set PMID:19054128
- CLN3: null, systematic mutation set PMID:19054128
- CNA1: null, classical genetics PMID:17386265
- CNB1: null, homozygous diploid, systematic mutation set, moderate growth defect PMID:16729036; null, systematic mutation set PMID:19054128
- COG5: null, systematic mutation set PMID:19054128
- COX6: null, classical genetics PMID:19720830
- CRZ1: null, homozygous diploid, systematic mutation set, moderate growth defect PMID:16729036; null, systematic mutation set PMID:19054128
- CSA1: null, systematic mutation set PMID:19054128
- CSF1: null, homozygous diploid, systematic mutation set, moderate growth defect PMID:16729036
- CSG2: null, systematic mutation set PMID:19054128
- CSM2: null, systematic mutation set PMID:19054128
- CTA1: overexpression, systematic mutation set, exacerbates toxicity PMID:27693355
- CTK1: null, systematic mutation set PMID:19638689
- CTK2: null, systematic mutation set PMID:19054128
- CTK3: null, homozygous diploid, systematic mutation set, moderate growth defect PMID:16729036; null, systematic mutation set PMID:19638689
- CTT1: null, systematic mutation set PMID:19054128
- CUB1: null, systematic mutation set PMID:19054128
- DAL80: null, systematic mutation set PMID:19054128
- DBF2: null, systematic mutation set PMID:19054128
- DCR2 (phosphoprotein phosphatase): dominant negative, classical genetics PMID:17673172
- DCS1: null, systematic mutation set PMID:19638689
- DDI2: null, systematic mutation set PMID:19054128
- DDR48 (DNA damage-responsive protein 48): null, systematic mutation set PMID:19054128
- DEG1 (pseudouridine synthase DEG1): null, systematic mutation set PMID:19054128
- DFG16 (Dfg16p): null, systematic mutation set PMID:19054128
- DHR2: overexpression, systematic mutation set, exacerbates toxicity PMID:27693355
- DID4: null, systematic mutation set PMID:19054128
- DLT1: null, systematic mutation set PMID:19054128
- DMA1: overexpression, systematic mutation set, exacerbates toxicity PMID:27693355
- DOA4: null, homozygous diploid, systematic mutation set, moderate growth defect PMID:16729036; null, systematic mutation set PMID:19638689
- DPC25 (Dpc25p): null, systematic mutation set PMID:19054128
- DTR1: overexpression, systematic mutation set, exacerbates toxicity PMID:27693355
- DUG3: null, systematic mutation set PMID:19054128
- DUS3: null, systematic mutation set PMID:19054128
- EAF7: null, systematic mutation set PMID:19054128
- ECM22: overexpression, systematic mutation set, exacerbates toxicity PMID:27693355
- ECM34: null, systematic mutation set PMID:19054128
- EMA17: null, systematic mutation set PMID:19054128
- ERF2: null, systematic mutation set PMID:19054128
- ERG2: null, systematic mutation set PMID:19054128
- ERG24: null, homozygous diploid, systematic mutation set, strong growth defect PMID:16729036
- ERG3: null, homozygous diploid, systematic mutation set, moderate growth defect PMID:16729036; null, systematic mutation set PMID:19054128
- ERG4: null, homozygous diploid, systematic mutation set, strong growth defect PMID:16729036
- ERG6: null, systematic mutation set PMID:19054128
- ERP2: null, systematic mutation set PMID:19054128
- EXG2: null, systematic mutation set PMID:19054128
- FAR1: null, systematic mutation set PMID:19054128
- FBP26: null, systematic mutation set PMID:19054128
- FDO1: null, systematic mutation set PMID:19054128
- FEN2: null, classical genetics, sensitive at both low and high density; rescued by 5 mM CaCl2 PMID:15020461
- FHL1: overexpression, systematic mutation set, exacerbates toxicity PMID:27693355
- FIS1: null, systematic mutation set PMID:19054128
- FMC1: null, systematic mutation set PMID:19054128
- FMP41 (Fmp41p): null, systematic mutation set PMID:19054128
- FMP46: null, systematic mutation set PMID:19054128
- FPR1: null, systematic mutation set PMID:19054128
- FPS1: gain of function, classical genetics, high osmolarity medium PMID:22593571
- FRE2: null, systematic mutation set PMID:19054128
- FUN19: null, systematic mutation set PMID:19054128
- FUR4: null, systematic mutation set PMID:19054128
- FZO1: null, classical genetics, addition of 5 mM glutathione partially rescues the phenotype PMID:19720830
- GAL1: null, systematic mutation set PMID:19054128
- GAL4: overexpression, systematic mutation set, exacerbates toxicity PMID:27693355
- GAS1: null, classical genetics PMID:39907841
- GCD7 (translation initiation factor eIF2B subunit beta): reduction of function, classical genetics PMID:11408481
- GGA2: null, systematic mutation set PMID:19054128
- GIM5 (Gim5p): null, homozygous diploid, systematic mutation set, moderate growth defect PMID:16729036
- GIP4 (protein phosphatase regulator GIP4): null, systematic mutation set PMID:19054128; overexpression, systematic mutation set, exacerbates toxicity PMID:27693355
- GIS4: null, homozygous diploid, systematic mutation set, strong growth defect PMID:16729036; null, systematic mutation set PMID:19054128
- GLG2: null, systematic mutation set PMID:19054128
- GLR1: null, systematic mutation set PMID:19054128
- GLY1: null, systematic mutation set PMID:19054128
- GMC1 (putative oxidoreductase): null, systematic mutation set PMID:19638689
- GPA2: null, systematic mutation set PMID:19054128
- GPB1: overexpression, systematic mutation set, exacerbates toxicity PMID:27693355
- GPD1: null, classical genetics PMID:8196651; null, classical genetics PMID:9171333; null, homozygous diploid, systematic mutation set, strong growth defect PMID:16729036
- GPP1: null, systematic mutation set PMID:19054128
- GRX1: null, systematic mutation set PMID:19054128
- GRX5: overexpression, systematic mutation set, exacerbates toxicity PMID:27693355
- GSF2 (Gsf2p): null, systematic mutation set PMID:19054128
- GUF1: null, systematic mutation set PMID:19054128
- GUP1 (O-acyltransferase): null, classical genetics, decreased ability to grow in the presence of hyperosmotic stress on glycerol supplemented, glucose-c PMID:10931309; null, classical genetics, moderate sensitivity relative to wt PMID:33355361
- GUT1: null, systematic mutation set PMID:19054128
- GVP36 (Gvp36p): null, systematic mutation set PMID:19054128
- GYP1: null, systematic mutation set PMID:19054128
- HAL5: null, systematic mutation set PMID:19054128
- HAP4: null, classical genetics, osmoadaptation is accelerated with improved cell fitness relative to wt after two days of growth on  PMID:36982394
- HEL2 (E3 ubiquitin-protein ligase HEL2): null, systematic mutation set PMID:19054128
- HIM1: null, systematic mutation set PMID:19054128
- HIR2: null, systematic mutation set PMID:19054128
- HIR3: null, systematic mutation set PMID:19054128
- HMLALPHA2: overexpression, systematic mutation set, exacerbates toxicity PMID:27693355
- HOG1: null, classical genetics PMID:8196651; null, classical genetics PMID:9148959; null, homozygous diploid, systematic mutation set, strong growth defect PMID:16729036; 5 more
- HOM6: null, systematic mutation set PMID:19054128
- HPC2: null, systematic mutation set PMID:19054128
- HPR1: null, homozygous diploid, systematic mutation set, moderate growth defect PMID:16729036
- HRB1: null, systematic mutation set PMID:19054128
- HXT4 (hexose transporter HXT4): null, systematic mutation set PMID:19054128
- ICS3: null, classical genetics PMID:37164009
- IDH1: null, systematic mutation set PMID:19054128
- IDH2: null, systematic mutation set PMID:19054128
- IMP21: null, homozygous diploid, systematic mutation set, strong growth defect PMID:16729036
- INP53: null, systematic mutation set PMID:19054128
- IRC14: null, systematic mutation set PMID:19054128
- IRC3 (double-stranded DNA-dependent ATPase): null, systematic mutation set PMID:19054128
- ISA1: null, systematic mutation set PMID:19054128
- ISR1: null, systematic mutation set PMID:19054128
- JJJ2: null, systematic mutation set PMID:19054128
- KAP122: null, systematic mutation set PMID:19054128
- KCS1: null, homozygous diploid, systematic mutation set, moderate growth defect PMID:16729036
- KRE28: null, homozygous diploid, systematic mutation set, moderate growth defect PMID:16729036
- LAP3: null, systematic mutation set PMID:19054128
- LAS17: null, classical genetics, permissive temperature (25°C) PMID:9742397
- LDB19: null, systematic mutation set PMID:19054128
- LDB7: null, homozygous diploid, systematic mutation set, moderate growth defect PMID:16729036
- LMO1 (Lmo1p): null, systematic mutation set PMID:19054128
- LYS9: null, systematic mutation set PMID:19054128
- MAF1: overexpression, systematic mutation set, exacerbates toxicity PMID:27693355
- MAK3: null, systematic mutation set PMID:19054128; null, classical genetics, significant growth defect in liquid media during salt stress; similar results in W303 PMID:33600573
- MAL31: null, systematic mutation set PMID:19054128
- MAP1: null, homozygous diploid, systematic mutation set, moderate growth defect PMID:16729036
- MBB1: null, systematic mutation set PMID:19054128
- MCK1: null, homozygous diploid, systematic mutation set, moderate growth defect PMID:16729036; null, systematic mutation set PMID:19638689
- MCM2: null, heterozygous diploid, increased sensitivity to hyperosmotic stress PMID:37907194
- MDL2 (ATP-binding cassette permease MDL2): null, systematic mutation set PMID:19054128
- MDM20: null, classical genetics, similar results obtained with KCl, ethylene glycol, diethylene glycol, glycerol and to a lesser exte PMID:12783868
- MDS3: null, systematic mutation set PMID:19054128
- MET8: overexpression, systematic mutation set, exacerbates toxicity PMID:27693355
- MIC26: overexpression, systematic mutation set, exacerbates toxicity PMID:27693355
- MNN5: null, systematic mutation set PMID:19054128
- MOD5 (tRNA dimethylallyltransferase): null, systematic mutation set PMID:19054128
- MOG1: null, systematic mutation set PMID:19054128
- MON2: null, systematic mutation set PMID:19054128
- MPD2 (protein disulfide isomerase MPD2): null, systematic mutation set PMID:19054128
- MRF1: null, systematic mutation set PMID:19054128; overexpression, systematic mutation set, exacerbates toxicity PMID:27693355
- MRN1: null, systematic mutation set PMID:19054128; overexpression, systematic mutation set, exacerbates toxicity PMID:27693355
- MRPL20: null, homozygous diploid, systematic mutation set, moderate growth defect PMID:16729036
- MRPL51: null, systematic mutation set PMID:19638689
- MRS3 (Fe(2+) transporter): null, systematic mutation set PMID:19054128
- MRS4: overexpression, systematic mutation set, exacerbates toxicity PMID:27693355
- MRX1 (Mrx1p): null, systematic mutation set PMID:19638689
- MRX18 (17-beta-hydroxysteroid dehydrogenase-like protein): null, systematic mutation set PMID:19054128
- MSH2: null, systematic mutation set PMID:19054128
- MTC2 (Mtc2p): null, systematic mutation set PMID:19054128
- MUP3: null, systematic mutation set PMID:19054128
- NAM8 (Nam8p): null, systematic mutation set PMID:19054128
- NAT3: null, classical genetics PMID:10545125; null, classical genetics, similar results obtained with KCl, ethylene glycol, diethylene glycol, glycerol and to a lesser exte PMID:12783868
- NBP2 (adaptor protein NBP2): null, systematic mutation set PMID:19054128
- NCE101: null, systematic mutation set PMID:19054128
- NCE102: null, systematic mutation set PMID:19054128
- NCL1: overexpression, systematic mutation set, exacerbates toxicity PMID:27693355
- NCW2: null, systematic mutation set PMID:19054128
- NDT80: null, systematic mutation set PMID:19054128; overexpression, systematic mutation set, exacerbates toxicity PMID:27693355
- NFT1: null, systematic mutation set PMID:19054128
- NHA1: null, classical genetics PMID:23615469
- NHX1: null, systematic mutation set PMID:19054128; null, classical genetics PMID:23615469
- NIS1: null, systematic mutation set PMID:19054128
- NPP1: null, systematic mutation set PMID:19054128
- NPR1: null, systematic mutation set PMID:19054128
- NUC1: null, systematic mutation set PMID:19054128
- NUT1: null, classical genetics PMID:19057509
- OPI9: null, homozygous diploid, systematic mutation set, strong growth defect PMID:16729036
- OPY1: null, systematic mutation set PMID:19054128
- OTU2: null, systematic mutation set PMID:19054128
- OXA1: null, systematic mutation set PMID:19638689
- OXP1: null, systematic mutation set PMID:19054128
- OXR1: null, systematic mutation set PMID:19054128
- PAC10: null, systematic mutation set PMID:19054128
- PAL1: overexpression, systematic mutation set, exacerbates toxicity PMID:27693355
- PAU13: null, systematic mutation set PMID:19054128
- PAU4: overexpression, systematic mutation set, exacerbates toxicity PMID:27693355
- PBI2: null, systematic mutation set PMID:19054128
- PBS2: conditional, classical genetics, high osmolarity medium PMID:12506122; null, homozygous diploid, systematic mutation set, strong growth defect PMID:16729036; null, systematic mutation set PMID:19054128; 1 more
- PCL8: null, systematic mutation set PMID:19054128
- PCP1: null, systematic mutation set PMID:19054128
- PDE2: null, systematic mutation set PMID:19054128; null, classical genetics, elevated temperature (37°C) PMID:20558315; overexpression, systematic mutation set, exacerbates toxicity PMID:27693355
- PEP3: reduction of function, classical genetics, mutant is also sensitive to 1.0 M KC1 and 2.5 M glycerol PMID:3049619
- PEP5: reduction of function, classical genetics, mutant is also sensitive to 1.0 M KC1 and 2.5 M glycerol PMID:3049619
- PER33: null, systematic mutation set PMID:19054128
- PET100: null, systematic mutation set PMID:19638689
- PET494: null, systematic mutation set PMID:19638689
- PFK27: overexpression, systematic mutation set, exacerbates toxicity PMID:27693355
- PFS1: overexpression, systematic mutation set, exacerbates toxicity PMID:27693355
- PFU1: overexpression, systematic mutation set, exacerbates toxicity PMID:27693355
- PFY1: null, classical genetics PMID:11014808
- PGD1: null, classical genetics, significant growth defect in the presence of hyper osmotic stress; maximum growth rate decreased by  PMID:39082808
- PHM8: null, systematic mutation set PMID:19054128
- PHO86: null, homozygous diploid, systematic mutation set, moderate growth defect PMID:16729036
- PHO87 (SPX domain-containing inorganic phosphate transporter): null, systematic mutation set PMID:19054128
- PIL1: null, systematic mutation set PMID:19054128; null, classical genetics, moderate sensitivity relative to wt PMID:33355361
- PIN4: null, systematic mutation set PMID:19054128
- PLC1: null, classical genetics, permissive temperature (23°C) PMID:8395015; null, homozygous diploid, systematic mutation set, strong growth defect PMID:16729036
- PMP3: null, systematic mutation set PMID:19054128

Phenotype: hyperosmotic stress resistance: decreased (sodium chloride)
Parent terms: is a hyperosmotic stress resistance: decreased
